iModulon: ydcI-KO
Species: Escherichia coli K-12
Database: iModulonDB, PRECISE 278
Function: Accounts for ydcI knock-out
Category: Genomic Alterations
Method: independent component analysis of RNA-seq profiles; genes with weights of opposite sign move in opposite directions

Genes (3):
- ydcI (DNA-binding transcriptional dual regulator YdcI): weight +0.534
- gltP (glutamate/aspartate : H(+) symporter GltP): weight -0.109
- iraP (anti-adaptor protein IraP): weight +0.102
